Gene list: Multiple myeloma
Species: Homo sapiens
Database: Enrichr library Rare Diseases GeneRIF ARCHS4 Predictions
Set type: genes associated with a disease
Resource: https://www.ncbi.nlm.nih.gov/gene/about-generif

Genes (200):
ABCC1, ABCD1, ACTR2, ACTR3, ADAR, ADORA2A, AMPD3, ANAPC2, ANXA11, AP5B1, APH1A, ARAP1, ARHGAP31, ARHGEF11, ARHGEF2, ATP13A3, B4GALT5, BCL3, CAPZB, CCR1, CCR5, CD274, CD4, CD68, CEBPB,
CH507-9B2.1, CHMP4B, CHPF2, CHST11, CHST15, CMTR1, CSK, CTSZ, CYTH1, DHX58, DIAPH1, DNM2, DOCK2, DUSP5, EFHD2, EHBP1L1, EHD1, EHD4, ELF4, ELL, EMILIN2, EML3, FBRS, FLII, FLNA,
FMNL1, FOSL2, FURIN, GAK, GBP2, GMIP, GNAI2, GPR84, GRAMD1A, GRINA, GRK2, GRN, HCK, HCLS1, HELZ2, HLA-A, ICAM1, IER3, IFNGR2, IGF2R, IL10RA, IL4R, ISY1-RAB43, ITGAX, KDM2A,
KDM5C, KHNYN, KLF13, LAMP1, LAPTM5, LASP1, LCP1, LCP2, LILRB2, LILRB3, LITAF, LRP10, LYN, MAFG, MAN2B1, MAP2K3, MAPKAPK2, MBD2, MCL1, MGAT1, MOB3C, MOGS, MSC, MSN, MYH9,
MYO1G, MYO9B, N4BP1, NADK, NCF2, NFKB1, NFKB2, NFKBIE, NINJ1, NOD2, NOP9, NUCB1, OGFR, OSCAR, PACSIN2, PBX2, PFKFB3, PHRF1, PI4K2B, PICALM, PIK3AP1, PIK3R5, PILRA, PIM3, PLAUR,
PLEKHM2, PLEKHO2, PNPLA6, PPP1R18, PPP6R1, PRKCD, PSAP, PTPN1, RAB35, RAB5C, RAPGEF1, RASSF5, RELB, RELT, RIPK1, RNF19B, RPS6KA1, SBNO2, SDF4, SEC61A1, SEPTIN9, SH3BP1, SIGLEC9, SIRPA, SLC15A3,
SLC16A3, SLC6A6, SMAP2, SMCR8, SOCS3, SPHK1, SQOR, SRC, STAT5A, STAT6, STK40, STX11, SUPT6H, SZRD1, TAP1, TBC1D2B, TCIRG1, TEP1, TFE3, TGFB1, TGOLN2, THEMIS2, TICAM1, TLN1, TLR2,
TLR8, TMBIM1, TMEM127, TNFAIP2, TNFRSF14, TNFRSF1B, TNIP1, TOM1, TRAF1, TRAPPC10, TRIM25, TRIP10, TYK2, UNC93B1, UPF1, USP12, VASP, WDR1, WDR81, XAB2, ZC3H12A, ZDHHC5, ZNF710, ZNFX1, ZYX
